# positive regulation of T cell activation

Organism: Sus scrofa
Source: Gene Ontology annotations
Aspect: biological process
Evidence codes: IBA biological aspect of ancestor; IEA electronic annotation

Any process that activates or increases the frequency, rate or extent of T cell activation.

Genes annotated directly (1):
- HSPD1 (heat shock protein family D (Hsp60) member 1): involved in, IBA; IEA

Genes annotated directly: involved in, IEA (12):
- CARD11 (caspase recruitment domain family member 11)
- CCDC88B (coiled-coil and HOOK domain protein 88B)
- CCR2 (C-C motif chemokine receptor 2)
- CD28 (CD28 molecule)
- CD47 (CD47 molecule)
- FBXO38 (F-box protein 38)
- FCHO1 (FCH and mu domain containing endocytic adaptor 1)
- KLHL22 (kelch like family member 22)
- LCK (LCK proto-oncogene, Src family tyrosine kinase)
- PRKAA1 (protein kinase AMP-activated catalytic subunit alpha 1)
- PYCARD (PYD and CARD domain containing)
- TNFSF11 (TNF superfamily member 11)

Genes annotated directly: involved in, IBA (11):
LOC100739707, P15983, P15981, HLA-DOB, B2M, LOC100736623, SLA-DQB1, CYRIB, A0A8W4FCP5, LOC102161654, P15980

Further genes annotated to more specific terms (98):
HAVCR2, IL4, AP3B1, ZBTB7B, CD40LG, SOX4, SART1, RUNX3, BRD2, IL1A, IL21, TYK2, MDK, HHLA2, DPP4, CBFB, ANXA1, PCK1, CD80, EP300, IL23A, AIF1, PTPN22, IL6, IHH,
CD5, ABL1, TNFRSF13C, RHOA, ZP4, RAG1, CAV1, IL4I1, FOXO3, ICOS, DOCK8, IL12A, CD276, CD81, NCK1, HSPH1, IL6ST, ZBTB16, ZBTB1, SHH, CD27, CD274, IL15, IL12B, GATA3,
KLHL25, TNFSF9, VCAM1, CD6, TGFB1, VAV1, NFKBIZ, AGER, IL18, TMIGD2, JAK2, RHOH, RASGRP1, RASAL3, LEP, MALT1, TFRC, RARA, NKAP, CD3E, ZMIZ1, STAT5B, IL2RA, PRKCQ, FOXP3,
IGF2, SLA-DMB, LOC110255300, IGFBP2, VNN1, LOC110258578, GLI3, XCL1, TRAF6, XBP1, IL1B, ZP3, SLAMF1, PTPRC, SOX12, AMBRA1, DUSP10, FLOT2, KAT5, ICOSLG, STAT5A, CD24, CD1D

Identifier: GO:0050870
Synonyms: positive regulation of T lymphocyte activation; positive regulation of T-cell activation; positive regulation of T-lymphocyte activation; up regulation of T cell activation; up-regulation of T cell activation; upregulation of T cell activation
Parent terms: is a regulation of T cell activation; is a positive regulation of lymphocyte activation; is a positive regulation of leukocyte cell-cell adhesion
Regulates: positively regulates T cell activation
Child terms with annotated genes: T cell costimulation (14); positive regulation of T cell proliferation (51); positive regulation of T cell differentiation (42); positive regulation of alpha-beta T cell activation (28); positive regulation of gamma-delta T cell activation (1); positive regulation of establishment of T cell polarity (3); positive regulation of T cell activation via T cell receptor contact with antigen bound to MHC molecule on antigen presenting cell (2)
